Disease: Sjogren-Larsson syndrome
Species: Danio rerio
Database: Alliance of Genome Resources disease annotations
Description: A syndrome that is characterized by ichthyosis, mental retardation, spastic paraparesis, macular dystrophy, and leukoencephalopathy, and has material basis in autosomal recessive inheritance of homozygous or compound heterozygous mutation in the aldehyde dehydrogenase 3 family member A2 (ALDH3A2) gene, which encodes fatty aldehyde dehydrogenase, on chromosome 17p11.
Identifier: DOID:14501
Synonyms: ALDH3A2-RELATED CONDITION; ALDH3A2-RELATED DISORDERS; congenital icthyosis, mental retardation, spasticity syndrome; FALDH deficiency; fatty acid alcohol oxidoreductase deficiency; Fatty Alcohol:NAD+ Oxidoreductase Deficiency
Parent terms: is a autosomal recessive disease; is a ichthyosis; is a syndrome; is a Genetic Skin Diseases; is a lipid storage disease
Evidence codes: IEA electronic annotation

Associated genes (8):
- aldh3a1 (aldehyde dehydrogenase 3 family, member A1): implicated via orthology, IEA based on ALDH3A2 (Hsa), HFD1 (Sce), alh-4 (Cel)
- acsl3b (acyl-CoA synthetase long chain family member 3b): implicated via orthology, IEA based on FAA1 (Sce), FAA4 (Sce)
- aldh3a2b (aldehyde dehydrogenase 3 family, member A2b): implicated via orthology, IEA based on ALDH3A2 (Hsa)
- aldh3b1 (aldehyde dehydrogenase 3 family, member B1): implicated via orthology, IEA based on HFD1 (Sce)
- acsl4a (acyl-CoA synthetase long chain family member 4a): implicated via orthology, IEA based on FAA1 (Sce), FAA4 (Sce)
- acsl3a (acyl-CoA synthetase long chain family member 3a): implicated via orthology, IEA based on FAA1 (Sce), FAA4 (Sce)
- aldh3a2a (aldehyde dehydrogenase 3 family, member A2a): implicated via orthology, IEA based on ALDH3A2 (Hsa), HFD1 (Sce), alh-4 (Cel)
- aldh3b4 (aldehyde dehydrogenase 3 family, member B4): implicated via orthology, IEA based on HFD1 (Sce)
